Gene set: positive regulation of cell motility (GO:2000147)
Species: Caenorhabditis elegans
Database: WormEnrichr library GO Biological Process 2018
Set type: genes annotated to a Gene Ontology biological process

Genes (9):
cacn-1, cfap-20, inpp-5K, mab-20, mig-13, smp-1, smp-2, snf-10, unc-53
